# A673

Organism: Homo sapiens
Source: Harmonizome dataset DepMap CRISPR Gene Dependency
Set type: cell line
Association: gene-cell line associations by sensitivity of cell line to gene knockdown
Measurement: relative cell proliferation

Genes (896):
SPECC1, LDHAL6A, KPNA1, ACTL7B, STMN4, CNTNAP5, MYH13, C7orf25, PARPBP, TUSC3, ENOX1, ASTN2, TMEM117, GPRC5A, ARFGAP1, HSPA4L, CFAP126, ZC2HC1A, C5orf52, STAG3, SOCS4, MTUS1, ERF, ETV6, NKD1,
RGS4, SERPINA4, NEK7, PPARD, GSTA2, CX3CR1, CEP20, CRMP1, C10orf90, SPRY1, SLC43A2, ZNF449, ZGRF1, ARAP2, LPCAT1, TAFA5, SLC5A7, PRODH2, CDH8, DCAF8, GAD1, FZD7, ZNF558, TAS2R38, DUSP18,
SHISA6, DCD, CCDC91, CARD16, CCDC39, TRIM47, NHERF2, NR0B1, CHSY3, LDHD, DNAAF8, EFCAB9, NRCAM, SLC2A12, PLIN3, MERTK, ZNF383, DLX5, OR51D1, ZNF549, PSG1, ITLN1, EFHC1, SMAD9, TNFSF11,
FBXO3, ACTN1, BCL11B, FUT6, SUSD3, NKX6-2, MTFP1, MIMS2, UQCC6, WIPF2, CLMP, DNAH2, TMEM254, TRMT10B, H1-3, DBNL, SPAG7, CLTB, NOS3, CIROZ, SUN2, DNM3, CLVS2, GYPE, AKR1C4,
NTF3, CNKSR3, EPHA1, LGI1, NR2C2, CTSV, SH3BGRL, CD1D, CCER2, NDST3, TULP1, SPATA13, SLCO6A1, CDH9, PRR15L, PRRG4, ARID4A, TDRD5, NIBAN1, NME5, SLC44A2, TNFSF15, CYP2E1, BTRC, ZSWIM6,
TRIM8, TMEM143, DCAF17, NMS, ZNF609, TAFA2, ITGB6, PXDNL, RARRES1, LRRC3, GLDN, GPLD1, DYRK3, DPF1, TPRN, EMILIN1, RHAG, TPM1, UBXN6, PNPO, TUBA8, STPG2, LRFN4, THAP3, LHX9,
MAIP1, ZCCHC13, FBN3, TCEANC, TMEM80, CHRNA3, ZDHHC3, FGL1, PRKACB, ELOVL5, IRF3, PLIN2, KBTBD2, ZDHHC8, HOMER3, UBQLNL, NIPA2, GNG2, SEMG2, RIMS1, CXCL14, DEFB131A, KCNH5, ABI3BP, CD36,
FOXD3, OR2L2, PGAP3, KAT2B, P2RY12, EMCN, PPFIA2, RNF212, TYMP, ATP7A, DCAF4, BZW2, KCNAB3, GYS1, ELOVL1, TGM1, PRR32, POU3F1, RTL9, HSPG2, ADRA2C, ERCC1, MYOZ3, RPS6KB1, RNASE3,
DLEC1, NRG3, ZNF575, EGF, ZNF425, PCYT1B, ZSCAN18, SNAP25, FAM111A, GPR88, CLEC14A, GRIN2B, IMPA1, DEFB118, PGM2L1, PGBD1, PLD3, MBIP, GALNT13, BCL7B, CAMK1, TIGD4, TLCD3A, ZNF565, TRPC1,
ZNF750, FLI1, SLC8B1, ISOC2, CDCP1, TBXA2R, STAC, RNF216, OR2V1, SSTR5, SLC36A1, XKR9, SLC18A1, TFDP3, CORIN, FEV, RAB22A, FREM2, JPH1, MYT1L, TSHB, FBLN1, KRCC1, TSHZ3, B4GALT5,
PLA1A, ZSCAN32, GTPBP2, DEFB115, SIPA1L3, CTXN1, CRAT, RIN3, GUF1, CNTN6, ADORA2B, SLC12A8, CFAP69, VAMP2, TMEM240, CD40, NFATC4, PDC, SYNGR1, TIGD6, HDAC6, GCSAML, LRRC43, KIF27, MAS1L,
PLAU, PRLR, UGT3A1, SOX11, C5orf15, SULT6B1, APOBEC3C, CD300LD, KPNA4, RBP1, ZNF460, PBLD, ZNF439, COPS9, PCDH11X, NDST1, TRIM36, SPTAN1, EPB41L1, EEF1AKMT4, ABHD8, ZNF324B, ITIH6, POLD4, MYO1C,
STEAP2, ARHGEF39, TXNDC17, AP1M2, TSPAN11, C14orf119, RAB5A, PLA2G6, PDHA2, ULK2, NOAZFP, TBX18, IL15RA, FAM184A, ZNF774, GJA1, C2CD2, TAX1BP3, CLDN11, CAMK2B, ZDHHC11, SERPINB10, RNF217, ESRP2, ZNG1A,
ADH4, SKAP1, MSTN, RASGRF2, OSBPL9, DNAJC2, HTR2A, SLC25A41, OVCA2, ATP1B2, ZFP57, LHX6, SPMIP9, ELMO1, EBF3, ZNF782, PCDHB1, HOXB8, HESX1, FGD4, UGCG, FBXO43, LAMC2, CDC34, CTTN,
BEX2, ZNF507, SLC15A3, TAS2R10, OLIG2, ZNF45, ABCA3, HOXA6, NAGA, MYO18A, CASP14, H2AZ2, GDE1, PDK2, KIAA1217, ENPP1, IGSF11, EEA1, PVR, PPP2R5B, NANOS2, STC2, ATG2B, MZT2B, SCARF1,
MYSM1, ACTL7A, PIGO, TSGA13, ASCL5, STARD4, TCTN2, PTBP3, PDE6B, AXDND1, INPP5E, PIWIL3, PAFAH1B3, C1orf52, DPY19L1, GPX5, HSD17B11, SDF2L1, MSANTD2, CPB2, METTL2B, AHI1, MSH4, PI15, DHRS4,
FGD5, PYROXD2, THAP12, WASHC2A, HEPACAM, UTF1, OR2L5, OSBPL1A, CD200R1, OR6K3, WBP2NL, GNPDA2, PREX1, VCPKMT, CD300LB, FAM219A, NOG, LRRN4, GPR149, RAP2B, NUFIP2, FGF8, SERPING1, AQP8, ZNF831,
WHAMM, NAT1, MYOD1, IL27, ZNF280A, ZDHHC15, KLK4, ARL6IP5, KRTDAP, SIRT7, SPNS1, GLIPR2, MAF, ZNF486, SDCBP2, TRMO, HELZ, UMOD, ACTR3C, PLAC9, ZNF845, KLHL13, CD1B, OR51Q1, ACAP3,
OR1A2, NACC1, TMEM144, ANKRD42, IGSF3, TMPRSS13, BNIP3, ZKSCAN8, ZXDB, SPINDOC, ATP5MK, ZNF527, C5orf22, MYO1F, GOLM1, TOP2B, LZTS1, LRP1B, SPRY4, EPHA3, ANKRD28, OR6C75, SLC23A3, ABCA13, NT5C3A,
SPAST, SELENOV, GH2, ASNSD1, RRAGB, PHLPP2, H2AP, HYI, TEX47, LINGO3, ART4, MMP11, CHRNA10, SYP, SYNC, S100PBP, CTDSP1, SRPX2, PCMT1, ECHDC2, BMP1, KIAA1549L, NR2F6, TMCC3, ANO3,
SPRR4, PIK3R2, PIK3C2G, ACHE, CDH10, SPRN, ADRB2, CLTCL1, SLC18B1, TMEM169, CABLES1, HTR2C, DNAJB9, BOC, C6orf120, NPBWR1, KRTCAP2, DGCR6, NFATC2IP, CITED2, NPM3, OR2T12, ARHGEF15, MAP4K1, TPH1,
UNC45A, ANP32E, ZNF655, CHN2, C11orf86, TJP1, IL13, THRB, MIPOL1, MARVELD3, TRIM43, CD58, TRIM45, LMNTD1, CIC, TSEN15, ATG13, NR1H4, OMA1, GPR82, MYH10, ANGPT2, PLEKHH2, HMCN1, GAGE12H,
OR4B1, GBX2, GABRG3, GDPD5, TMEM97, MZF1, PDIA6, GOT1, JAM3, SLC9A6, L3MBTL1, ERCC6L, CLK1, FBXO46, SLC25A30, RSAD2, GMIP, PRICKLE2, ZNF311, CCDC63, TMTC2, FIRRM, CSTF2, SLC24A4, KRT35,
PPM1N, MACROH2A1, SLC41A3, DACH1, SLC5A6, OR2L3, BCAS3, PPP1R1C, NFKBIB, H3C4, CLDN19, PIGN, ENTPD7, SCNN1G, BRAF, OR4F6, CXXC4, FUS, PAX6, UNC5B, CA1, ADD2, SCRG1, AASDH, FNIP2,
ACOT9, SDC4, SPAG6, FFAR2, ARPC5, LCA5, EDC4, LRRN1, PGRMC2, GPR162, TMEM192, GPX8, FGR, GNA15, PNLIP, SIGLEC1, CAPN12, ACP5, REPS1, MAGEB4, FAM171B, VMO1, RNF208, UPP1, C20orf173,
H3C10, TM4SF18, DTNBP1, BCHE, SLC6A4, RIMBP2, NTPCR, TMEM35A, SBK1, SEC62, RARB, ATP13A1, PAX1, SCGB3A2, BEND2, SETD2, EFNA3, TPP2, ZNF689, ALPG, CIMIP2A, ATP2C1, BMPR1A, CADM2, SMTNL2,
RIOK3, BCO2, NDEL1, PPP1R3G, ETNPPL, NCF1, OR8G5, TAF3, ZNF670, AHCYL2, PPL, MYOF, EXOC2, PABIR2, RALBP1, DAOA, FAHD2A, DIS3L, HPS6, OR13H1, EPC2, LAGE3, RAC3, MYO5A, WNK3,
TDO2, PSPC1, SPRING1, TRIM65, NEMF, ANKS4B, SYNE2, CEACAM1, CHST8, APEX1, LARP1, PHTF1, SAMD3, THUMPD3, CP, CFAP46, IL6R, PJA2, TGM6, NHSL3, CCL5, TRANK1, ADIG, PCYT2, NUTM2F,
SYNPO2, MOK, SIX1, DIO3, HS1BP3, PRKCB, UBE2U, RPGR, MYH1, GNRH1, IGDCC4, COL5A3, SOWAHA, APOC3, IFNW1, NLRP8, GNAI3, BEND7, DHRS1, CDH11, BAZ1B, RIGI, GPR87, ENGASE, HNRNPUL2,
P2RY13, CIRSR, ARFGEF2, ARPP19, RGS2, LRRC75A, SMIM9, SLC22A5, HOXB5, CCDC42, LSM14A, UTP14C, WWP1, GPR75, CNOT2, GON4L, ZFAND5, TEX38, PIK3R4, SERGEF, SNX16, HLA-DQA2, SPOPL, TOM1, BNIP3L,
VASP, PABIR1, FANCF, MB21D2, ULBP1, IRS2, GNA11, PIWIL4, ENTPD4, AIG1, PHF2, AWAT1, YIPF7, ZNF784, ZSWIM5, ARSL, AJM1, PACSIN1, PRMT2, NAGLU, HLA-DOB, GOLPH3L, ZCWPW1, TMEM255B, PHKB,
TMEM184B, SLC16A12, FCGRT, ITIH2, PPP3CA, CCDC71L, SIGLEC7, DBP, ESRRG, CEPT1, ABAT, CENPF, CPD, SIGLEC10, OR4P4, BLTP2, ARPC2, SEPTIN2, SOX1, MARCHF10, CBLL2, ZNF354B, ARHGEF33, C19orf44, SOX13,
B9D1, NEK6, ZBTB40, CTPS2, IDI1, MYL7, PAG1, CCDC78, GRIN3A, G3BP1, ECI1, MYEF2, BCKDK, OR5I1, TUT4, KCTD16, NFKBIZ, PKHD1, CPT1B, CKS2, ACSL3, TMEM41B, SLFN12, ABHD16A, MGST2,
ANKRD45, ZNF804A, HP1BP3, METTL2A, FAR2, UACA, HSF5, ZC2HC1C, TIPARP, OR5M9, HIGD1B, CCDC74A, MND1, BCL2L2, SAYSD1, HCST, RAB11A, PAK6, NUMBL, HSPH1, TBX22, NSMCE4A, RFXAP, KPNA2, FAM174A,
ZEB2, NRN1L, DDX4, ZNF181, TMEM210, EBAG9, GNMT, SIX6, OR2B6, NPEPPS, NOCT, CARHSP1, LYPD5, FAH, SPAG4, RXFP4, GAS2, CENPO, FAM131A, HEMK2, ITK, SUB1, ITGB8, SLC44A3, WSB2,
ATP11B, NUDT16L1, PGR, PGAP6, H2AC7, ZNF775, LY86, TP53TG5, PAIP2, TERF2IP, ARHGAP21, ADCK2, MMP1, DEPDC1, WIPF3, STXBP4, ZNF33B, JMJD8, CHD6, DOLK, AEBP2

Link: https://depmap.org/portal/cell_line/ACH-000052
